Organism: Homo sapiens
Source: Enrichr library Virus-Host PPI P-HIPSTer 2020
Set type: human proteins that interact, or are predicted to interact, with a virus or viral protein
Resource: http://phipster.org/

Genes (10):
- EZR (ezrin)
- GRB2 (growth factor receptor bound protein 2)
- MSN (moesin)
- SMARCA4 (SWI/SNF related BAF chromatin remodeling complex subunit ATPase 4)
- SRC (SRC proto-oncogene, non-receptor tyrosine kinase)
- STAT1 (signal transducer and activator of transcription 1)
- STAT3 (signal transducer and activator of transcription 3)
- SUMO2 (small ubiquitin like modifier 2)
- UBC (ubiquitin C)
- UBD (ubiquitin like modifier D)

Gene list: Monkeypox virus Zaire-96-I-16 hypothetical protein (gene: D2L)
